microRNA set: late endosome (GO:0005770)
Species: Rattus norvegicus
Database: miEAA, GO Annotations indirect mature

microRNAs (3):
- rno-miR-1-3p
- rno-miR-17-5p
- rno-miR-290
